TG(14:1(9Z)/22:1(13Z)/22:5(7Z,10Z,13Z,16Z,19Z))
Homo sapiens, Harmonizome dataset HMDB Metabolites of Enzymes

Link: http://www.hmdb.ca/metabolites/HMDB48043
Set type: metabolite
Association: protein-metabolite associations by manual literature curation
Measurement: association by literature curation

Genes (34):
PNLIP LPL MGLL PLB1 CD36 LIPA MOGAT3 MTTP CPT1A PNPLA4 APOC3 CPT1B CES1 MOGAT1 CPT2 APOE LIPE APOB DGAT2 APOA4 LIPG DGAT1 APOA5 LIPC CETP
CEL PNLIPRP1 APOA1 PNLIPRP2 P4HB PNPLA3 MOGAT2 SLC27A1 LIPF
